Organism: Homo sapiens
Source: GeneSigDB
Tissue: Colon
Study organism: Human
Platform: Custom cDNA Array
Source paper: PMID 11906190, Table3a-11

Genes (5):
CLIP3, CAVIN3, ACBD4, ACP2, AL162731.2

Signature: Colon_Iizaka02_05genes
TABLE 3a-1 List of Up-Regulated Genes by Both Sulindac and Aspirin in SW480  SW948  and SNU-C4 * Unknown genes contain genes such as ESTs and hypothetical proteins  whose function is unclear.
